# positive regulation of reactive oxygen species biosynthetic process (GO:1903428)

Organism: Mus musculus
Source: miEAA, GO Annotations mature

microRNAs (1):
mmu-miR-155-5p
